Organism: Homo sapiens
Source: miEAA, NPInter mature

microRNAs (55):
hsa-miR-103a-2-5p, hsa-miR-107, hsa-miR-1184, hsa-miR-1202, hsa-miR-1252-5p, hsa-miR-126-3p, hsa-miR-1294, hsa-miR-130b-3p, hsa-miR-15a-3p, hsa-miR-15b-3p, hsa-miR-16-1-3p, hsa-miR-1827, hsa-miR-18b-3p, hsa-miR-195-3p, hsa-miR-196a-3p, hsa-miR-196b-3p, hsa-miR-202-3p, hsa-miR-205-3p, hsa-miR-214-3p, hsa-miR-216a-3p, hsa-miR-216b-5p, hsa-miR-300, hsa-miR-3065-3p, hsa-miR-3132, hsa-miR-3148,
hsa-miR-3163, hsa-miR-3174, hsa-miR-338-3p, hsa-miR-374b-3p, hsa-miR-379-3p, hsa-miR-381-3p, hsa-miR-424-3p, hsa-miR-4279, hsa-miR-4291, hsa-miR-4316, hsa-miR-433-3p, hsa-miR-4458, hsa-miR-4500, hsa-miR-490-3p, hsa-miR-497-3p, hsa-miR-503-5p, hsa-miR-548n, hsa-miR-548t-5p, hsa-miR-556-3p, hsa-miR-589-3p, hsa-miR-633, hsa-miR-634, hsa-miR-646, hsa-miR-655-3p, hsa-miR-6838-5p,
hsa-miR-761, hsa-miR-875-3p, hsa-miR-921, hsa-miR-922, hsa-miR-98-5p

microRNA set: ADRB2
